# TG(20:3(5Z,8Z,11Z)/15:0/20:4(8Z,11Z,14Z,17Z))

Organism: Homo sapiens
Source: Harmonizome dataset HMDB Metabolites of Enzymes
Set type: metabolite
Association: protein-metabolite associations by manual literature curation
Measurement: association by literature curation

Genes (34):
CPT1B, APOA1, CEL, APOE, LPL, APOA5, APOB, LIPE, PLB1, CETP, CD36, MOGAT2, LIPF, APOC3, MOGAT3, SLC27A1, DGAT1, PNLIPRP2, PNLIP, P4HB, LIPG, CES1, PNLIPRP1, CPT1A, MOGAT1,
LIPA, DGAT2, PNPLA3, PNPLA4, APOA4, MTTP, LIPC, CPT2, MGLL

Link: http://www.hmdb.ca/metabolites/HMDB50900
